mitotic spindle pole body localization
Candida parapsilosis CDC317, Gene Ontology annotations

A process in which a mitotic spindle pole body is transported to, or maintained in, a specific cellular location.

Identifier: GO:1990608
Synonyms: establishment and maintenance of spindle pole body localization
Parent terms: is a spindle pole body localization; is a mitotic cell cycle process
Child terms with annotated genes: mitotic spindle pole body insertion into the nuclear envelope (2)
Aspect: biological process
Evidence codes: IEA electronic annotation

Genes annotated directly (1):
- CPAR2_107070 (nucleoporin): acts upstream of or within, IEA

Further genes annotated to more specific terms (1):
- CPAR2_805780 (uncharacterized protein)
